Transcription factor: MEF2C (myocyte enhancer factor 2C)
Species: Homo sapiens
Database: ChEA3 tissue library, urinary
Content: genes co-expressed with the factor in samples of this tissue

Co-expressed genes (300):
ROCK1, PTEN, FILIP1, GVINP1, RP11-330M2.4, KHDRBS2, EBF1, SEPTIN7P6, CSNK2A3, RP11-112J1.3, CSPG4P13, MATN1, MGAM2, MPEG1, MALRD1, R3HDM2, CREB1, PABPC1P4, ZEB2, TXLNB, HMGB3P20, SOX5, RP11-574E24.3, AL365273.1, SSPN,
PPP1R12A, ELMO1, MOSMO, PDE3A, ZEB1, FOXN3, VSTM2A, UBE2L4, KRT8P46, MBNL1, FGF10, RBBP4P2, RP3-370M22.8, PTENP1, ZRANB1, HMBOX1, INPP5A, PDXDC2P, SASH3, APBA1, UBE2L2, NTF3, PRKG1, PRPF18, RAB3A,
PAIP2, RRN3P2, PZP2P, ZNF831, AC114737.3, RPL23AP65, NHSL2, ADRB3, ADAP2, RGS5, EIF4ENIF1, HTR2A, RP11-643G16.4, HSD17B6, CDR1, NBEA, PABPC1L2A, RP11-741G21.1, RSU1P3, RP11-89K11.1, PIP5K1B, TCAF2P1, RPL23AP11, F8, RP11-65N13.6,
RP13-33H18.1, PPP1R2P6, CDC14A, DMD, TAF1, SLC9A9, STEAP4, NCKAP1L, ATF7, PIK3R6, RP11-231C14.6, SNX20, SNRK, GNG2, TNFRSF13B, PFN1P10, PAX5, CAVIN2, GPR55, TTBK2, SMAD1, NRP1, LRRC77P, NCOR1P1, KIZ,
RP11-211G3.2, CADM3, RP11-756A22.7, PGAM2, TRAV8-3, ILK, CTC-250P20.2, TMF1, GANC, SYNE3, CR1, TRGV4, NFATC3, RBFOX1, AC007677.2, CSPG4P5, FBXL22, KCNN3, ADRA1A, RP11-1277A3.2, RP11-632K20.2, RP11-529H20.3, RAB28P5, FGF14, ZFP92,
RUNX1T1, HLX, SIGLEC17P, MYOT, CA7, CD48, TRBV27, GLUD2, RP11-144C15.1, ACTA2, TRAJ53, SMCO4, CACNA1C, ASXL3, RP11-98L12.2, BMS1P4, OR7E13P, UBE2Q2, CD40LG, RPS10P14, RP11-264F23.1, CHSY3, HERC1, RAI2, RP11-403I13.4,
RBM4B, CD180, FOXS1, HOXA6, GOLGA2P11, OR8T1P, EPC1, TRDC, RGS7BP, DEFB109A, UHRF2P1, LILRA4, HMCN2, RP11-15B24.3, TMEM256P1, FLI1, TRGV2, KLRC4-KLRK1, TCF4, HLA-DRB6, RP11-1221G12.2, PIK3CG, CTD-2207L17.1, SVIL2P, PLEKHO1,
DEFB109B, GS1-114I9.3, ITPR1, CSPG4, IFITM4P, TRGV5, RP11-506K19.1, ZNF512, CEP164P1, RP11-472I20.5, SYNJ2BP-COX16, RP11-342A23.1, APBB2, RP11-128B16.5, PHF24, PODN, VIPR2, INHCAP, AC092835.2, HNRNPA1L3, CTC-295J13.3, TSSK1B, SERTM2, MYH6, ANTXRLP1,
JAZF1, RPL7P52, CC2D2B, AC005779.2, RP11-672F9.1, BLID, RP11-404P21.9, YTHDF3, PARP4P3, GBGT1, GPR79P, OR52H2P, SLC12A5, CPEB2, RPL13AP3, RP11-433C9.3, KCNJ8, GOLGA8M, CCDC150P1, ZFP90, RP11-91K8.4, RP11-382B18.5, RP11-303G3.6, RPL23AP1, FAM91A3P,
RP11-123K3.4, TIAM2, GPR146, RP11-192N10.2, CD27, ZNF625, RP11-529I21.2, RP11-212D3.2, SHISA6, CTD-2574D22.6, NEURL1B, H3-7, KCNIP2, OR5BK1P, AC131097.4, ATE1OSP, H1-12P, CRTC3, RP13-93L13.2, RASGEF1B, MED28P7, RP11-464D20.2, SMG1P6, RP11-454P7.3, PDE2A,
RAB44, ZPR1P1, RP4-777O23.3, RP11-12A20.11, FAM238A, HSFY2, LDB2, RFPL1, HCG27, RP11-1305N21.3, ENPP7P1, RP11-903H12.5, ZNF267, BTG1P1, TPTE2P6, RP1-37E16.12, SP140, NUP210P3, TPBGL, PPFIA2, PRICKLE2, RP11-848G14.2, RP11-353N4.5, SRD5A2, UBE2Q2P6,
RP11-402G3.5, RP11-274B21.13, PTMAP4, GPR65, WDFY4, DPYD, IDSP1, KRT18P60, FMO2, RP11-402G3.3, OR7E101P, HDX, PPP1R2P1, OR7E12P, RP11-23J9.7, DOCK2, HNRNPA1P76, SPAAR, PFN1P6, MICE, DCP1A, UBE2Q2P16, FAM90A2P, PPP1R2, RNASE4
